# TBCK (TBC1 domain containing kinase)

Organism: Homo sapiens
Source: KEA3, prePPI library
Content: binding partners predicted by PrePPI

Interacting proteins (388):
ABI1, ABL1, ABL2, ACAP1, ACAP2, ACVR1, ACVR1C, ACVR2B, ADRB2, AGAP1, AGAP4, AGAP5, AGAP7P, AGGF1, AKT1, AKT2, AKT3, ALS2, ANAPC4, ANKIB1, ANKMY2, ANKRD17, APC, APP, ARF6,
ARRB1, ASAP1, ASAP2, ATM, ATP1B1, AURKA, BARD1, BMP2K, BMPR1A, BMPR1B, BMPR2, BRAF, BTRC, CAMKK2, CASK, CBLB, CCNA2, CCNB1, CCND1, CCND3, CCNE1, CCNG1, CCNG2, CCNL2, CCNO,
CCNT1, CCNT2, CCNY, CCNYL1, CDC42BPA, CDC42BPG, CDK1, CDK11A, CDK11B, CDK12, CDK13, CDK14, CDK15, CDK18, CDK2, CDK4, CDK5, CDK6, CDK8, CDK9, CHM, CHUK, CIT, CLK1, CLK2,
CLK3, CLK4, CRK, CSK, CSNK1A1, CSNK1D, CSNK1E, CSNK2A1, CSNK2A2, CSNK2A3, CTNNB1, CTR9, CUL1, CUL3, CUL4B, DAPK1, DAPK2, DCLK1, DOCK7, DSTYK, DYRK1A, DYRK1B, EGFR, EIF2AK2, EP300,
ERBB2, ERN1, EVI5, FER, FRK, FRS2, FYN, GIN1, GIT1, GIT2, GLS, GNA13, GNAI1, GNAI2, GNAI3, GNAO1, GNAQ, GNB1, GRB2, GRK5, GRTP1, GSK3A, GSK3B, GUCY2F, HDAC1,
HGS, HIBCH, HIPK3, HRAS, HSPA5, IBTK, IGF1R, IKBKB, INSR, INTS2, IQGAP1, IRAK1, IRAK3, IRAK4, ITCH, ITK, JAK1, JAK2, JAK3, KALRN, KIT, KRCC1, KSR1, KSR2, LATS1,
LATS2, LCK, LIMK1, MACF1, MAP2K1, MAP2K5, MAP2K7, MAP3K1, MAP3K10, MAP3K11, MAP3K13, MAP3K2, MAP3K20, MAP3K3, MAP3K4, MAP3K5, MAP3K7, MAP3K8, MAP4K1, MAP4K3, MAP4K5, MAPK1, MAPK14, MAPK15, MAPK3,
MAPK6, MAPKAPK2, MAPKAPK5, MARK1, MARK3, MAST1, MAST3, MAST4, MATK, MDM2, MMS19, MSH6, MYLK, MYO3B, NCK2, NDUFA9, NEK1, NEK4, NEK9, NFKB1, NLK, NPR1, NPR2, NRAS, NRBP1,
NUAK2, NUDT9, PAFAH1B1, PAICS, PAK1, PAK2, PAN2, PAN3, PCDHB15, PDGFRB, PDPK1, PFAS, PHKG1, PHKG2, PIK3R1, PIK3R4, PKMYT1, PKN1, PKN2, PLK1, PLK2, PLS3, PPP1R21, PRAG1, PRKAA1,
PRKAB1, PRKACA, PRKACB, PRKAG1, PRKAR1B, PRKAR2A, PRKAR2B, PRKCA, PRKCB, PRKCD, PRKCE, PRKCG, PRKCI, PRKCQ, PRKCZ, PRKD1, PRKD3, PRKG1, PRP4K, PSMD1, PSMD10, PSMD2, PSMD4, PTK2, PTK2B,
PTK7, PXK, RAB10, RAB3GAP1, RAB3GAP2, RABGAP1, RABGAP1L, RAC1, RAD23B, RAD50, RAF1, RALGAPA1, RALGAPA2, RALGAPB, RAPGEF3, RAPGEF6, RASA1, RB1, RBBP4, RBL1, RBL2, REPS1, RET, RHOA, RIPK1,
ROCK1, ROCK2, RPL27A, RPS3, RPS6KA1, RPS6KA2, RPS6KA3, RPS6KA5, RPS6KB1, RPS6KC1, RYK, SBK2, SCYL2, SCYL3, SFN, SGK2, SGK3, SGSM1, SGSM2, SGSM3, SH2B2, SHC1, SIK3, SIRT1, SLK,
SMAD3, SMAD4, SMARCAD1, SOS1, SRC, SRPK1, SRPK2, STAM, STAT1, STK11, STK26, STK3, STK32B, STK33, STK36, STK38, STK38L, STK4, STRADB, STUB1, SUMO1, SUMO2, TAB2, TAOK1, TAOK3,
TBC1D1, TBC1D10A, TBC1D10B, TBC1D10C, TBC1D12, TBC1D13, TBC1D14, TBC1D15, TBC1D16, TBC1D17, TBC1D19, TBC1D2, TBC1D20, TBC1D21, TBC1D22A, TBC1D22B, TBC1D23, TBC1D24, TBC1D25, TBC1D26, TBC1D29P, TBC1D2B, TBC1D30, TBC1D31, TBC1D32,
TBC1D3F, TBC1D4, TBC1D5, TBC1D7, TBC1D8, TBC1D8B, TBC1D9, TBC1D9B, TEC, TERF1, TGFBR1, TLK1, TP53, TRAF6, TRIB1, TRIB2, TRIB3, TRIO, TSC1, TSC2, TTBK2, UACA, ULK2, ULK3, USP6,
USP6NL, VAV1, VAV2, VAV3, VCP, VPS8, VRK3, WNK3, YWHAB, YWHAE, YWHAG, YWHAQ, YWHAZ
